# PIM2 (Pim-2 proto-oncogene, serine/threonine kinase)

Organism: Homo sapiens
Source: KEA3, ARCHS4.coexp library
Content: genes co-expressed with the kinase across public RNA-seq samples

Co-expressed genes (300):
B2M, SLAMF1, THEMIS, IRF7, CNN2, HAPLN3, IRF3, RAC2, NECAP2, GVINP1, TRAC, BST2, KLRB1, GPR15, SHKBP1, NFKB2, ARHGAP45, NLRC5, SELL, SEPTIN1, FMNL1, FOXP3, CD27, JAK3, IL12RB1,
GIMAP5, CD3D, FGD3, IFITM1, TRBV30, DENND2D, LIMD2, CD96, BTG1, CXCR3, TRBC1, PTPN7, PSME2, PIK3CD, STK10, ARHGEF1, TXNDC5, IRF2, LIME1, TMC8, ITGB7, TBC1D10C, CD247, IRF1, HCLS1,
ACAP1, CD70, MFNG, TAPBP, DAZAP2, TRBC2, HLA-B, BTN3A1, LAPTM5, BCL2, PIM1, HLA-C, TNFAIP3, ARHGAP30, TXK, RELB, EVI2B, PTK2B, HLA-H, RNF166, ICAM2, IL7R, RCSD1, FXYD5, CORO1A,
IRF4, GBP4, GPSM3, CD7, INPP5D, TCF7, ARHGDIB, OSTF1, CD52, ZBTB32, SCML4, LCP1, TNFRSF4, WIPF1, SELPLG, SNX20, CD5, RHOG, TIFA, IFI35, PTPN6, SKAP1, GRK6, APOL3, CYTIP,
ST6GAL1, LPXN, ERAP2, IL2RG, CD8B, PBXIP1, TAP1, ARPC1B, HLA-E, CCDC88B, SP140, IL2RB, OAS2, ADGRE5, SH2D2A, LBH, STAT5A, ITGAL, STK4, MYO1G, RPS6KA1, IGLC1, ERN1, KLF13, CEACAM21,
STAT5B, CCND3, TRDV1, MZB1, GBP5, ETS1, CXCR5, CD28, RBL2, PASK, WAS, LSP1, TNFRSF18, RGS14, CD53, PVRIG, ARID5A, ZAP70, ITK, ICOS, GIMAP6, TRAF1, DOCK8, TNFRSF17, CD37,
KLF2, PSMB10, CD3E, ICAM3, P2RX5, RASGRP2, CCR7, LITAF, IL32, GMFG, ARHGAP9, FCMR, CTSW, PPP1R16B, EVL, TNFRSF14, GCSAM, ZDHHC18, NCF1, CD48, SP110, R3HDM4, LAT, FNBP1, BAK1,
CYBA, RIPOR2, ZNF266, STK17B, RAB43, IL4R, APOBEC3C, SH3BP1, TNFAIP8, EMP3, CD79A, GRK2, RASAL3, MAP4K1, TNFRSF1B, ARPC4, GIMAP2, CYTH4, GIMAP7, LCK, PSMB8, SPOCK2, SASH3, RHOH, PTPRCAP,
PSME1, TMC6, GZMM, ISG20, GIMAP1-GIMAP5, JAML, CCDC69, APOBEC3G, SUN2, IL10RA, TMSB4X, MOB3A, IGFLR1, PIK3IP1, DENND1C, LY75, NCR3, DEF6, CCDC88C, TAGAP, HLA-A, PRF1, LCP2, CLEC2D, UBE2L6,
CDC42SE2, CYTH1, UBASH3A, TNFRSF8, STAT6, SEPTIN6, NLRC3, IL27RA, PSD4, PCBP1, STAT1, GRAP, FAM78A, TMEM204, RBM38, PFN1, DOCK2, CXCR4, ARHGAP25, NCF1C, PTPRC, GMIP, RASSF5, ADAM8, GIMAP4,
IL4I1, TIGIT, HSH2D, SIPA1, CSK, IKZF1, GIMAP8, LTB, IL16, NOP53, TRDC, BATF, CD6, PSMB9, PRKD2, CST7, PSTPIP1, OTUD5, CD2, S1PR4, BTN3A3, SIT1, CARMIL2, CD8A, LY9,
MAT2B, IRF9, CARD11, ARHGAP4, GIMAP1, MSL3, PCED1B, TRAF3IP3, ABTB1, TNFRSF13B, P2RY10, SMAP2, SLAMF6, RNF167, AKNA, GBP2, P2RY8, LEF1, SEMA4D, PRR13, KLRC4-KLRK1, TRIM22, NUP210, IL21R, GSDMD
